# positive regulation of neutrophil chemotaxis

Organism: Bos taurus
Source: Gene Ontology annotations
Aspect: biological process
Evidence codes: IEA electronic annotation; ISS sequence or structural similarity

Any process that increases the frequency, rate, or extent of neutrophil chemotaxis. Neutrophil chemotaxis is the directed movement of a neutrophil cell, the most numerous polymorphonuclear leukocyte found in the blood, in response to an external stimulus, usually an infection or wounding.

Genes annotated directly (2):
- C1QBP (complement C1q binding protein): involved in, ISS; IEA
- RIPOR2 (RHO family interacting cell polarization regulator 2): involved in, ISS

Genes annotated directly: involved in, IEA (6):
- CD74 (CD74 molecule)
- DNM1L (dynamin 1 like)
- IL23A (interleukin 23 subunit alpha)
- MCU (mitochondrial calcium uniporter)
- NCKAP1L (NCK associated protein 1 like)
- RAC1 (Rac family small GTPase 1)

Identifier: GO:0090023
Parent terms: is a positive regulation of granulocyte chemotaxis; is a regulation of neutrophil chemotaxis; is a positive regulation of neutrophil migration
Regulates: positively regulates neutrophil chemotaxis
